single-stranded RNA binding
Bos taurus, Gene Ontology annotations

Binding to single-stranded RNA.

Identifier: GO:0003727
Synonyms: ssRNA binding
Parent terms: is a RNA binding
Child terms with annotated genes: poly-pyrimidine tract binding (8); RNA strand annealing activity (1); poly-purine tract binding (21)
Aspect: molecular function
Evidence codes: IBA biological aspect of ancestor; IEA electronic annotation; ISS sequence or structural similarity

Genes annotated directly (7):
- AGO2 (argonaute RISC catalytic component 2): enables, IEA; IBA
- AGO3 (argonaute RISC catalytic component 3): enables, IBA; IEA
- DHX9 (DExH-box helicase 9): enables, IEA; ISS
- HNRNPF (heterogeneous nuclear ribonucleoprotein F): enables, ISS
- JMJD6 (jumonji domain containing 6, arginine demethylase and lysine hydroxylase): enables, ISS
- LACTB2 (lactamase beta 2): enables, ISS; IBA
- TSN (translin): enables, ISS; IEA

Genes annotated directly: enables, IEA (15):
LONP1, TLR8, RIGI, TSNAX, TLR7, AQR, IGHMBP2, PIWIL1, ENDOV, DLX2, MSI2, IFIH1, CBX6, DHX58, CBX4

Genes annotated directly: enables, IBA (7):
- STRBP (spermatid perinuclear RNA binding protein)
- CNBP (CCHC-type zinc finger nucleic acid binding protein)
- RBM7 (RNA binding motif protein 7)
- AGO1 (argonaute RISC component 1)
- RBM11 (RNA binding motif protein 11)
- ILF3 (interleukin enhancer binding factor 3)
- ZFR2 (zinc finger RNA binding protein 2)

Further genes annotated to more specific terms (23):
PABPC1, DIS3L2, LARP4, DDX1, PABPN1L, PNPT1, RBMS3, RBMS2, ELAVL4, FXR1, PABPC4L, A0A3Q1MGV5, KHDRBS2, MCRS1, PPIE, PABPN1, EIF4A3, RBMS1, PABPC5, ZC3H14, PAN3, DAZAP1, ATXN1
